# MAP2K3

Organism: Homo sapiens
Source: miEAA, NPInter mature

microRNAs (31):
hsa-miR-1227-3p, hsa-miR-130a-3p, hsa-miR-130b-3p, hsa-miR-132-3p, hsa-miR-18a-3p, hsa-miR-18b-3p, hsa-miR-18b-5p, hsa-miR-19a-3p, hsa-miR-19b-1-5p, hsa-miR-212-5p, hsa-miR-34c-5p, hsa-miR-3666, hsa-miR-377-3p, hsa-miR-424-5p, hsa-miR-4313, hsa-miR-449a, hsa-miR-449b-3p, hsa-miR-4735-5p, hsa-miR-493-5p, hsa-miR-494-3p, hsa-miR-518a-3p, hsa-miR-520g-3p, hsa-miR-520h, hsa-miR-527, hsa-miR-542-3p,
hsa-miR-581, hsa-miR-593-3p, hsa-miR-595, hsa-miR-603, hsa-miR-612, hsa-miR-648
